nuclear-transcribed mRNA catabolic process, non-stop decay
Macaca mulatta, Gene Ontology annotations

The chemical reactions and pathways resulting in the breakdown of the transcript body of a nuclear-transcribed mRNA that is lacking a stop codon.

Identifier: GO:0070481
Synonyms: non-stop decay; non-stop mRNA decay; nonstop mRNA decay; nuclear-transcribed mRNA breakdown, non-stop decay; nuclear-transcribed mRNA catabolism, non-stop decay; nuclear-transcribed mRNA degradation, non-stop decay
Parent terms: is a nuclear-transcribed mRNA catabolic process
Aspect: biological process
Evidence codes: IBA biological aspect of ancestor; IEA electronic annotation

Genes annotated directly (2):
- A0A5F7ZBM1: involved in, IBA
- EXOSC1 (exosome component 1): involved in, IBA

Genes annotated directly: involved in, IEA (4):
ANGEL1, N4BP2, PELO, SKIC2
